Organism: Homo sapiens
Source: Harmonizome dataset GO Cellular Component Annotations 2015
Set type: cellular component

Genes (380):
CDH13, DLC1, PDPK1, ACTR2, CDH2, PLEC, ARHGAP22, RDX, FAT1, RPL22, GJA1, RRAS2, CAPN1, ITGB3, LPP, DOCK7, SDC4, MYH7, NPM1, HSPA5, ANXA5, RAB10, AFAP1, MYH6, RPS2,
ARPC5, CTNNA1, RPS18, MAP2K2, DNM2, RND3, ANXA6, ARPC5L, EZR, PDIA3, FLNB, RPL5, ARPC2, ACTN2, P4HB, YWHAQ, IGF2R, ILK, LCP1, RPL19, TWF1, DAB2, ZNF185, MRC2, HNRNPK,
CALR, RPS11, CSPG4, RPL4, NUP214, DDR2, GIT2, ITGA6, RPL38, NCSTN, FHL2, PNMA1, CD99L2, APBB1IP, TLN2, RPS3, PDCD6IP, BSG, TRIOBP, TADA1, ATAT1, LAP3, RPS19, STARD8, RHOA,
TNS1, RPL27, RPLP2, LIMA1, CSRP1, GAK, RPS5, B2M, KIF22, C2CD4B, LAMTOR3, PLAU, ITGB1BP1, SH3KBP1, PPP1CB, HSP90B1, LAYN, CD59, FLOT2, YWHAE, SNTB1, CNN1, ITGA2, TGFB1I1, GNA13,
REXO2, ATP6V0A2, FZD1, TNS2, KIF23, ITGAV, EPB41L2, TES, CDC42EP1, ARF1, SORBS3, CD151, SORBS1, HSPA8, RPS3A, LIMS2, AHNAK, PARVB, PDLIM7, ARHGAP31, CORO1B, NCKAP1, RPL37A, RPLP1, ARHGAP26,
VCL, NHS, CAT, LMO7, FBLIM1, EGFR, PPP1CC, PARVA, CAPN5, PCBP2, PALLD, AJUBA, CAV2, NFASC, TGM2, MISP, DAG1, ADAM9, TLN1, CFL1, TNC, ACTN4, YES1, ITGA2B, AATF,
G3BP1, LPXN, MCAM, RPS9, FAP, RPL23, FERMT2, NEDD9, RPL6, JAK1, ATP6V0C, PTK7, RHOB, RPS14, HSPB1, PTK2, MAP2K1, HACD3, GNB2, RPS8, CDC42, TSPAN9, IRF2, RPL9, KDM4B,
MYH9, CAV1, EPHA2, RPS17, ARHGEF7, BCAR1, HCK, RHOG, SPRY4, AKAP12, NEXN, ICAM1, ADAM10, CORO1C, HSPG2, PTPRC, PABPC1, ITGA8, NRP1, MPZL1, TRPV4, ARHGEF2, FES, LRP1, RPS29,
PLAUR, GIT1, ITGA5, PVR, ALCAM, TRIP6, ENAH, RAC1, PXN, YWHAG, ADGRE5, VIM, EFNB2, FLII, CLTC, RPS16, CD99, CAP1, GRB7, JUP, GRK5, FZD2, ADAM17, PFN1, GNA12,
EHD3, KRAS, PPFIBP1, MSN, RPL8, THY1, PPP1R12A, SDC1, PDGFRB, PROCR, ASAP3, CASK, FHL3, PDLIM1, MAPK1, FERMT1, CYFIP1, ITGA4, BSPRY, SLC4A2, PTK2B, ARHGAP4, FOCAD, HYOU1, ITGA3,
ARPC1B, FLT1, IQGAP1, CD81, NUMB, DPP4, ARPC3, PRUNE1, ACTN1, L1CAM, FLNA, CSRP2, ITGA1, SCARB2, EPB41L5, RPL3, RPL13A, RSU1, RPL7A, RPL12, TEK, RPS7, ZFYVE21, SDCBP, TSPAN4,
TNS3, PIP5K1C, RPS10, SYNPO2, ITGB1, GSN, HMGA1, SRP68, PARVG, RAB21, RRAS, LASP1, CDH1, PPFIA1, NOX4, PPIB, PDLIM2, LIMS1, ACTN3, RPL31, EBAG9, VASP, ITGA11, STX16, ITGB5,
DST, ADD1, CTNNB1, NHERF2, MME, FHL1, LIMK1, MARCKS, PACSIN2, DIXDC1, PPIA, SNAP23, MDC1, COP1, DCAF6, ARHGAP24, SLC9A1, CD9, FLRT2, FBLN7, CD44, LIMD1, PEAK1, TPM4, RPS15,
SCARF2, CASS4, PI4KA, HSPA9, RHOU, CTTN, RPL10A, RPS4X, MPRIP, S100A7, SRCIN1, SNTB2, SENP1, YWHAB, RPL18, OPRM1, CHP1, FLOT1, LIG4, RPL7, SVIL, ANXA1, PAK4, MAPK3, EVL,
RAC2, RPS13, ACTB, FGFR3, LMLN, PIP5K1A, CNN3, FLNC, CD46, ZYX, ACTR3, CAPN2, GDI2, YWHAZ, AIF1L, PRKAR2A, ENG, ZNF384, CNN2, RPLP0, PGM5, ARF6, PAK1, NECTIN2, TNS4,
SYNE2, RALA, RPL30, MMP14, ACTC1

Gene list: focal adhesion
Small region on the surface of a cell that anchors the cell to the extracellular matrix and that forms a point of termination of actin filaments. (Gene Ontology, GO_0005925)
Link: http://amigo.geneontology.org/amigo/term/GO:0005925
